Organism: Mus musculus
Source: TFLink, small- and large-scale evidence

Targets (1108):
Man2b2, Alyref, Calm1, Armc3, Rcan1, Csrnp3, Calu, Ciz1, Serpinb1c, Ap2b1, Eif2b4, Aire, Tex264, Tns1, Utp15, Med6, Smg6, Rab11fip3, Gm5141, Tmcc2, Fbf1, Hnrnpl, Hdhd2, Tdh, Fgf1,
Nfyb, Shroom3, Trappc6b, Fmo4, Nt5c3, Dock4, Usp1, Ifrd1, Cecr2, C2cd3, S100a3, Mfn1, Slc12a4, Stat3, Fmnl3, Trpm3, Scn2a, Sephs2, Prtg, Bcat2, Lsm10, Skida1, Kif5c, Palb2, Rnf207,
Siah3, Stk39, Azin2, Cep131, Mrps16, Kif20b, Lzts1, Mfap3l, Cers4, Lactbl1, Tmem230, Ermardl1, Zkscan5, Krtap2-20, H2ac21, Cactin, Chsy1, Gli2, Rbm47, Bcar1, Zbtb24, Rexo1, Acss2, Adam19, Mrps5,
Rad21, Tafa3, Tti2, Bcl7c, Dnajb4, Nol4, Bnip3l, Cldn10, Coro6, Trib3, Frat1, Tmub2, Mef2c, Gucy2c, 5730596B20Rik, Caap1, Tsen15, Dlg1, Tex12, Rnft1, Zfyve16, Zfp984, Sgms1, Ccni, Tuba1b,
Ephx2, Cdc7, Tnfsf12, Cyrib, Zfp268, Nucks1, Rai1, Lrriq4, Foxg1, Atp5mc1, Vps13d, Mcrs1, Dctn5, Calm3, Krtap12-20, Nkx1-1, Rnf121, Chp2, Cbfa2t2, Pacsin3, Hnrnph1, Tmem191, Rbbp7, Brd3, Phip,
Grin1, Wdr44, Med27, Dnm2, Depdc5, Mmut, Slc39a13, Psmc3ip, Apaf1, Opa3, Zbed6, Gbf1, Ttpa, Smoc1, Rpusd3, Gzf1, Urad, Gmip, Or52n20, Clstn3, Slc13a4, Slc19a2, Gatad1, Trim3, Ubr4,
Dmrtb1, Zfp532, Jmjd1c, Hsd17b4, Mtarc2, Mettl8, Osbpl8, Idua, Lgi3, Stt3a, Polh, Rnpep, Dffa, Usp50, Fabp5, Usp42, Pym1, Mindy1, Grid2ip, Aig1, Cmtm7, Opn3, Slc6a8, Tmed6, Slirp,
Kbtbd7, Tmem263, Cga, Traj27, Dars2, Itpkb, Rsrp1, Cntn2, H2-T10, Wapl, Nbeal1, Fgd4, AI987944, Palld, Tlr1, Rec114, Phospho2, Pdlim2, Pacrg, Crxos, Spsb3, Coq10a, Zfp276, Cyb5r4, Ttl,
Zfp408, Blcap, Camk2d, Zfp536, Pip5k1c, Traj28, Pogz, Fezf2, Kpnb1, Vars2, Tiam1, Ovol1, Aldoc, Gpr153, F10, Hdac7, Ifi30, Tmem234, Hnrnpc, Plch2, Cyp4f18, Tbx6, Lyg2, Ptpre, Trafd1,
Sc5d, Atp6v1e1, Mmaa, Tuba1a, Rxfp3, Zhx3, Or52b2, Cdh20, Srsf4, Knl1, Zc3h11a, Etl4, Mif, Usp46, Recql, Txndc16, Zfp472, Syngr3, Rps5, Oma1, Svopl, Myo3b, 1110004F10Rik, Smyd2, Ms4a10,
Thrap3, Fryl, Snrpa, Atraid, Zfp991, Fbxo33, Pdlim5, Reep3, Bsdc1, Sbf2, Cep57, Mnx1, Zap70, Gmppa, Tnfrsf18, Abcf3, Nrg4, Palm3, Myo6, Mvb12b, Snrk, Zfand3, Hectd4, Prmt5, Mdga1,
Chtop, Smc3, Tasor, Kctd12, Oas2, Tardbp, Cyp2u1, Stag3, Acvr1, Cep85, Rarg, Sgk2, Drosha, Xndc1, Gm28043, Zfp763, Ppme1, Tcte2, Zfp59, Calm2, Entrep1, Fam178b, Rps27, Pcolce2, Lipt1,
Gtf2ird1, Abcg2, Robo1, Gpr88, Ypel3, Tenm3, Capns1, Atf1, Alkbh1, Gins4, Mta3, Hyou1, Zfp974, Dgkz, Pnma2, Ermard, Insm2, Disp1, Rft1, Gm13889, Dpysl4, Agpat3, Pdxp, Phf19, Chst3,
Stk4, Anxa5, Msx2, Pou2f1, Mrps17, Dok5, Igkv4-86, Fmc1, Lap3, Bnipl, Lmo3, Camta2, Abhd3, Dock5, Tram1l1, Rnf32, Tmem87b, Ska1, Aif1l, Xpr1, Krtap12-22, Zfp534, Rfc4, Cc2d2a, Map3k3,
Slc16a3, Polr1e, Setd1b, Zfp46, Ifitm10, Myocd, Hars1, Zfp982, Slc9a2, Sco1, Btc, Syne2, Rad54l, Cdk2ap1, Slc1a3, Or5m13b, Eps8l2, Arhgap1, Polr1a, 1700003F12Rik, Tmed4, Rbl2, Fam167b, Chmp4c, Zfp180,
Zfp607b, Crip1, Pkdcc, Jund, Myo18a, Nes, Zfp93, Vasp, Gmpr2, Aldoa, Pecr, Rpl21, Ermardl2, Zfp473, Bahd1, Polr3b, Paqr8, Tmem131l, Xntrpc, Pias1, Lrp11, Ndufa9, Acin1, Plcd1, Lamtor4,
Rnf8, Ampd2, Sgpp1, Gm28539, Mmgt1, Tmem161a, Mllt6, Elmo1, Ogfrl1, Ap3m1, Zfp84, Tubd1, Pld2, Mgst2, Rraga, Tnk2, Tspan18, D630039A03Rik, Pank1, Mettl15, Fam131a, Tshz1, Urgcp, Bag4, Mns1,
Jade1, Fhl1, Api5, Zfp706, Nkx6-1, Fbxo27, Fhl2, Mroh8, Mkx, Pde4dip, Uchl1, Trim6, Gatd3a, Ppp4r3b, Tex261, Epc2, Sdk1, Npy1r, Taf1c, AU041133, Tedc2, Uncx, Slc35b1, Zdhhc21, Osbpl3,
Pkm, Napsa, Pomgnt1, Crym, Gnas, Asph, Tcerg1, Tipin, Aamp, Trim47, Spsb1, Tcn2, Alkbh5, Atp4a, Setd2, Rex2, Nfu1, Emx2, Acvr2b, Gdf3, Plxnc1, Tnfrsf1b, Neurl4, Slc16a10, Cdan1,
Cfap77, Hcrt, Fsbp, Cept1, Zscan2, Pi15, Tdrkh, Arhgap28, Zdhhc24, H2bc7, Crispld2, Per1, Col2a1, Ush1c, Cep120, Nipa2, Kremen2, Srsf3, Eef1akmt1, Nudt1, Gtf3c1, Tmem222, Acot8, Bcar3, Cipc,
Rev3l, Tmem259, Stk36, Plcb3, Sfi1, Gm26741, Sorbs2, Usp16, Mlxipl, Prkag2, Cct4, Vmn2r71, Rufy3, Fxr1, Cdsn, Robo2, Smarca4, Rcc1, Kif18a, Sos2, Rcor1, Mthfr, Klhl31, Dclre1c, Met,
Trmt44, Timm44, Mlip, Tlr3, Prdm9, Gna13, Rab8b, Izumo4, Ifih1, Nectin2, Lypd1, Vrk3, Mbd3l2, Itga3, Eaf2, 4833439L19Rik, Or2i1, Lrrc28, Ly96, Snap91, Taf5, Pdlim1, Srm, Ptpn3, Kpna4,
Med16, Gsto1, Hoxc12, Ap1ar, Pbx2, Morc2b, Nlgn2, Pyroxd1, Acyp2, Sap25, Ldlrap1, Zkscan2, Cs, Rhox12, Timm17a, Fbxl3, Psph, Zfp90, Gemin5, Clvs2, Csn1s1, Pmf1, Isca1, Btf3l4, Prkab2,
Luc7l2, Tsr1, Got1, Smad6, Ltbp1, Prkar1b, Gbp11, Prss50, Selenot, Fbxw17, Rcc2, Lats2, Csnk1a1, Krt14, Sh3bp5l, Marchf7, Fcgbp, Gid8, Camk1d, Aste1, Vsx1, Rnf185, Trrap, Polr2i, Nkain1,
Chd9, Tspyl2, Slc25a40, Nup43, Parp2, Slc29a1, Birc6, Gm6034, Pcp2, Ap3b1, Rbm25, Galnt7, Zfp960, Msgn1, Ppm1k, Ttll10, Tsfm, Foxm1, Haao, Sh3tc1, Rmnd5b, Rab23, Tmem256, Ska2, Elf2,
Ticrr, Hyal3, Xrcc6, Mrpl15, Cenpb, Zfp64, Mrpl14, Sptbn1, Cimip3, Rreb1, Slc23a2, Idh1, Sh3bp1, Crem, Maea, Mab21l1, Dst, Rpia, Cd96, Prpf38b, Tnfsfm13, Golm2, Tbcb, Gm21992, Snx16,
Suclg1, Cdc42se1, Nkx2-5, Samd7, Lix1, Trim62, Capn2, Cldn22, Poll, Sfpq, Sinhcaf, Lbx1, Pdss1, Thsd7a, Nkapl, Prorp, Pdcd2, Ulk4, Gtf2i, Tanc1, C4bp, Zfp68, Marchf9, Traf6, Bex2,
Ppp1r16a, Pgrmc2, Stambpl1, Rbm26, Eml2, Ppp1r3e, Kdr, H2bc18, Slco4a1, BB019430, Ppig, Grik4, Dclk2, Snx14, Arl1, Tspan1, Or8d4, Wnt10a, Foxred2, Tmem260, Zfp990, Atf7ip, Adgrl2, Fam169a, Med24,
Rps19, Bach2, Tesk2, Lyn, Rack1, Pop5, Fbxl22, Chrac1, Sec24d, Llgl2, Traj5, Haus3, Polr2j, Elk1, P3r3urf, Ndnf, Bloc1s3, Atg101, Cryba4, Sash1, Impg2, Srpk1, Pnkd, Mtdh, Mreg,
Chd2, Slc5a6, Fbrsl1, Katnal1, Lsm2, Zbtb20, Thra, Tatdn2, Sf1, Hacl1, Dbx1, Mat2b, Bid, Sfxn5, Nme5, Gm20547, 4930518I15Rik, Nkx2-4, Elmo2, Mob3a, Fcf1, Zc3hav1, Prune2, Kctd15, Cer1,
Tenm4, Cdh6, Col20a1, Tent4b, Hr, Prpf8, Cops7a, Gpr85, Pprc1, Dnajb2, Katnip, Zfp335, Rbm14, Sbds, Bfsp2, Ash1l, Skil, Rps6kb1, Gosr1, Elavl4, Ctdp1, Pnrc2, Tmod1, Fbxo9, Spring1,
Hnrnpdl, Elac2, Slc16a9, Ptcd3, Vipas39, Cnot7, Ptgr3, Gm21411, Cast, Zfp703, G3bp2, Litaf, Nat8f2, Lhfpl7, Shld1, Usp33, Wscd2, Or1j11, Ccr10, Gramd2b, Tead2, Hmgcr, Ascc1, Lime1, Gabpb2,
Dock6, Abhd5, Nebl, Entpd1, Mutyh, Slc6a2, Sall4, Hykk, Aspm, R3hdm2, Gm12689, Mtch2, Caprin1, Pkn2, Ppp1r1b, Mitf, Ripor2, Fxyd6, Amt, Ptprd, Plaat3, Prelid3a, Fbxl4, Atxn2, Rnf14,
Atp6v0e2, Nudt3, Blmh, Dennd6a, Adprm, Zcchc10, Dnaaf2, Gdpd5, Atad3a, Grip2, Mcmbp, Ift57, Pus10, Col9a1, H1f10, D7Ertd443e, Cfap46, Tmem275, Stk38, Gjd4, Phrf1, Krt73, Aldh3a2, Nudt18, Zfyve28,
Adam22, Rnf135, Pikfyve, Esrp1, Ssr3, Acoxl, Cdkal1, Tnks2, Krt222, Pex13, Lrp2bp, Cd86, Slc39a2, Mrpl54, Dmap1, Ttf1, Zfp652, Ankrd13c, Vsig8, Lmna, Usp12, Txnl4b, H2-T22, Nedd4l, Atp5f1a,
Sos1, Ddc, Gata4, Coq10b, Elf3, Yif1a, Gatad2b, Rere, Ccdc170, Tymp, Cdc25b, Tmem167b, Gm19684, Kmt5c, Zscan5b, Mrps10, Tigd3, Ptgfrn, Tmem198b, Snx15, Cacna1c, Zfp985, Gm17349, B3gnt5, Prx,
Krtap4-16, Carmil1, Icosl, Zzz3, Bclaf1, Brd9, Abcc1, Esx1, Vps39, Fam53c, Or5be3, Traj35, Nkx2-1, Neu2, Ipo8, Miga1, Cobl, Slc25a12, Abr, Pld4, Fndc3a, Cntnap1, Crebrf, Etv1, Anapc13,
Epb41, Or52e5, Ubr1, Gprc5c, Ubxn2a, Aard, Fzd2, Eogt, Scaf8, Chil3, Kcnip2, Isoc2a, Park7, Fgfr2, Bola1, Cracd, Chchd2l2, Jmjd6, Nfatc4, Tctn1, Cilk1, Zfp989, Mgat1, Zfp1, Ldb1,
Ren1, Rpe, Enah, Timm10, Elovl6, Mapk1ip1l, Pramel13, Prim2, Tmem169, Cabyr, Cetn3, Dedd, Sf3b1, Rad54b, Enpp5, Pax6, Med21, Oosp3, Hspa9, Pomt2, Gtpbp10, Mrpl16, Gng2, Zcchc14, Txndc12,
Elapor2, Psmd9, Rbm28, Rpl26, Med18, Sms, Mri1, Zfp595, Nr6a1, Tac1, Dlx1, Orc5, Rps17, Npc1, Mcu, Med11, Rptor, Atp6v1f, Larp4, Kif27, Cyb5r1, Mthfd1l, Hnrnph3, Kazn, Gtf3c2,
Pdyn, Pisd, Tmem144, Nectin3, Pax5, Cers5, Ndufa7, 1810062G17Rik, Ube3c, Ttn, Tmem158, S100a14, Alas1, Lmo2, Rorc, Mfsd12, Deptor, Rnf25, Ecpas, Asap1, Dpp6, Cdk16, Fam135a, Postn, Lcor,
Acadm, Ywhaq, Rell1, Ahcy, Esrra, Zfp521, Osbpl10, D1Pas1, Boll, Il22ra1, Cd59b, Cyp2j13, Wdr1, Necab3, Tnfrsf22, Triobp, Slc60a2b, Tmem229b, Cnnm3, Dop1a, Fsd1, Snx7, Mrpl22, Thumpd3, Mvb12a,
Mettl23, Wdr19, Cln8, Grk5, Lpcat2, Rpl41, Wdr73, Smim18, Osbp2, Snx17, Ier2, Egf, Dhx32, Inpp4b, Dpep1, Atp5mc2, Rpl19, Ccdc25, Wsb2, Gsk3a, Kiaa1522, Acbd7, Lman2l, Mageb3, Pdzd11,
Rab3ip, Apold1, Psmc1, Mme, Tmcc3, Snx5, Zfp981, Fn3k, Sstr5, Col16a1, Srsf7, Camk2n1, Hcfc1r1, Mdm4, Pdcl, Vps35l, Ndufb4, Zfp60, Stk35, 9230109A22Rik, Tnfaip8, Gypc, Mrpl9, Arhgap11a, Mdfi,
Ndufaf6, Zfp988, Tbc1d10a, Cdh22, Cep170, Pnisr, Nabp1, Rps18-ps6

Transcription factor: Vsx2 (visual system homeobox 2)
